glutamate-5-semialdehyde dehydrogenase (NADP+) activity
Caenorhabditis elegans, Gene Ontology annotations

Catalysis of the reaction: L-glutamate 5-semialdehyde + NADP+ + phosphate = L-glutamyl 5-phosphate + H+ + NADPH.

Identifier: GO:0004350
Synonyms: glutamate-phosphate reductase activity; glutamylphosphate reductase activity
Parent terms: is a oxidoreductase activity, acting on the aldehyde or oxo group of donors, NAD or NADP as acceptor
Aspect: molecular function
Evidence codes: IBA biological aspect of ancestor; IEA electronic annotation

Genes annotated directly (1):
- alh-13 (Glutamate 5-kinase): enables, IEA; IBA
